positive regulation of glial cell proliferation
Rattus norvegicus, Gene Ontology annotations

Any process that activates or increases the rate or extent of glial cell proliferation.

Identifier: GO:0060252
Parent terms: is a positive regulation of cell population proliferation; is a positive regulation of gliogenesis; is a regulation of glial cell proliferation
Regulates: positively regulates glial cell proliferation
Child terms with annotated genes: positive regulation of Schwann cell proliferation (6)
Aspect: biological process
Evidence codes: IDA direct assay; IEA electronic annotation; IMP mutant phenotype; ISO sequence orthology; ISS sequence or structural similarity

Genes annotated directly (24):
- Arrb2 (arrestin, beta 2): involved in, IMP PMID:19014370
- Atxn1 (ataxin 1): acts upstream of or within, ISO
- Cysltr1 (cysteinyl leukotriene receptor 1): involved in, IMP PMID:17910051
- E2f1 (E2F transcription factor 1): involved in, IMP PMID:21637599
- Egfr (epidermal growth factor receptor): involved in, IMP PMID:10616092
- Etv5 (ETS variant transcription factor 5): involved in, IMP PMID:12297104
- Flt1 (Fms related receptor tyrosine kinase 1): involved in, IMP PMID:18482723
- Gfap (glial fibrillary acidic protein): involved in, IMP PMID:21250919
- Igf1 (insulin-like growth factor 1): involved in, IDA PMID:24262632
- Lta (lymphotoxin alpha): involved in, IMP PMID:11595667
- Lyn (LYN proto-oncogene, Src family tyrosine kinase): involved in, IDA PMID:15504915
- Mtor (mechanistic target of rapamycin kinase): involved in, IMP PMID:19576187
- Myb (MYB proto-oncogene, transcription factor): involved in, IMP PMID:12599418
- Myc (MYC proto-oncogene, bHLH transcription factor): involved in, IMP PMID:9316053
- Plag1 (PLAG1 zinc finger): involved in, IEA; ISO
- Ppp1cc (protein phosphatase 1 catalytic subunit gamma): involved in, IMP PMID:29033188
- Prkch (protein kinase C, eta): involved in, ISS; IEA; ISO
- Prkci (protein kinase C, iota): involved in, ISS; IEA; ISO
- Ptk2 (protein tyrosine kinase 2): involved in, IMP PMID:12838510
- Slc7a5 (solute carrier family 7 member 5): involved in, IMP PMID:16496379
- Tnf (tumor necrosis factor): involved in, IEA; ISO
- Tspo (translocator protein): involved in, IDA PMID:18190798
- Ufl1 (Ufm1-specific ligase 1): acts upstream of or within, ISO
- Vim (vimentin): involved in, IMP PMID:21250919

Genes annotated directly: involved in, ISO (4):
- Il1b (interleukin 1 beta)
- Mir125b1 (microRNA 125b-1)
- Il6 (interleukin 6)
- Mir125b2 (microRNA 125b-2)

Further genes annotated to more specific terms (5):
- Nrg1 (neuregulin 1)
- Fgf9 (fibroblast growth factor 9)
- Mir222 (microRNA 222)
- Mir221 (microRNA 221)
- Runx2 (RUNX family transcription factor 2)
